# MYOCD (myocardin)

Organism: Homo sapiens
Source: ChIP-Atlas target genes
Method: ChIP-seq peaks within 5 kb of the transcription start site, averaged over public experiments; at most 1,000 genes are listed

Genes ranked by mean peak score (1000):
TGFBR2, PGK1, FRG2, FRG2C, COL23A1, GAGE7, GAGE6, GAGE5, GAGE4, GAGE12I, GAGE12F, GAGE12B, ARHGAP39, FANK1, KRTAP4-4, PDXDC1, NBPF1, KRTAP2-3, KRTAP2-2, RPH3AL, EPN1, FH, KRTAP9-7, KRTAP4-3, SLC35B4,
CCDC200, KRTAP4-2, DUX4, KRTAP4-12, ASZ1, OOSP4B, KRTAP4-5, ADAMTS18, MYOCD, KRTAP4-9, POTEH, ERMP1, KRTAP4-11, ABL1, DNAH9, COPRS, POU5F1B, KRTAP4-6, PAPOLB, ANKLE2, ZPBP, SPMIP7, CPOX, DYNLL2, CTAGE8,
CTAGE4, C10orf53, DNAJC25-GNG10, DNAJC25, CPSF6, CPD, KRTAP9-9, ARHGAP12, TSPY8, TSPY4, TSPY3, TSPY10, TSPY1, ACADL, EFR3A, MRPS7, GGA3, RERG, DSTN, BFSP1, TMEM71, SLCO1B3, PHF20L1, PCDHB3, KRTAP9-8,
KRTAP9-3, RAB37, NECAB1, OSGIN2, KRTAP4-8, THAP10, LRRC49, KRT72, CREG1, ZNF804B, VWA2, PPP3CB, OPRL1, LKAAEAR1, INPP5K, CYFIP2, CCDC146, QSOX1, UNC80, FBXO39, SKAP1, RAB5A, EFHB, SNPH, WNT9B,
LCE1F, SUSD5, PREX2, BLMH, KRTAP2-1, BIN3, RNF24, SPECC1, IGSF11, SLC24A2, OR2L13, OR2AJ1, IQSEC3, C9orf85, APMAP, ABHD17B, SPAG9, OR4K3, NPY4R, NOMO3, NOMO2, MFSD1, GAGE2C, GAGE2B, GAGE2A,
ASCL4, ZNF91, ADAP2, ZNF385B, SUPT6H, STK17B, SLC13A3, SDF2, EIF3F, KIDINS220, KRTAP2-4, RGPD3, NCALD, TNKS2, KRTAP1-1, RTN1, KANSL1, ILDR1, TMEM220, SHTN1, KSR1, FAM237B, TMEM178A, PCDHB11, PCDHB10,
KRTAP9-2, HERC1, CCL28, PCDHB15, DYNC1I1, SCGB1C1, GRB2, EIF2AK3, ADAMTS6, CDC50B, NSFL1C, CLEC12A, AGTR1, YPEL2, TMCC2, CHRM3, EFEMP1, UBE2D1, SNX2, LOC100996750, KRTAP4-7, DUS2, DDX28, TMEM248, SLC30A8,
RNPEP, PCDHGA1, CLEC4C, RCSD1, HYCC1, DDX5, CACNG3, ALDH18A1, ZSCAN5A, BLTP3B, NINJ2, BTBD3, PCDHB2, CSNK1G3, ARHGEF37, SLC41A2, POM121C, KRTAP9-4, GPT2, EFCAB3, UMOD, TADA1, SCGB1C2, RPAP3, MME,
ZNF595, ZNF287, ZFP37, RALGAPA2, PCP4L1, NUDT4B, FRMD5, FAM185A, MARCHF10, FBXO33, CCDC3, ZNF804A, XPC, LSM3, KRT82, ANKRD18B, SLC1A2, SIDT1, NXF3, METTL16, DENND3, CRY2, RASGRF2, PCDHB13, PCDHB12,
KRTAP1-4, KRTAP1-3, ITPRID2, FAM228A, SMC3, PDE1C, NSMCE3, GALP, FUBP3, TMOD3, ZNF717, WRN, TRAM1, PURG, MOGAT1, TMX4, TEKT1, PLCB1, PGM5, KIFBP, PLEKHH2, PCDHB5, DDX11, CERS3, CCDC69,
C1QBP, ARRDC4, MAEL, FKBP1A, EHBP1, STAC, GTF2A1L, GMCL1, DYRK3, TUSC1, SERP1, SCO1, RDH14, PLPPR1, LORICRIN, EIF2A, CFAP206, ADPRM, ZBTB43, TXNDC11, TSPY2, PALM2AKAP2, OAZ3, MINPP1, FAM110B,
ELAC2, DLEC1, DAGLB, C1GALT1C1L, AARD, IFT70A, TMEM260, TCF4, STK33, RIC1, PLAAT5, PDCD4, DEPTOR, AMDHD1, WIPI1, USP43, MAST4, GATA4, TECPR2, TBCD, SSH2, SCYL2, SARS2, MRPS12, GPHRB,
FAM117A, EFCAB5, DEPDC4, CINP, CCDC81, ATMIN, ZNF800, TBC1D30, RDH16, POLR2K, NEUROD6, ITSN2, GLYATL1, FBXO43, COCH, SYT13, SKP2, LMBRD2, CTXND1, COL15A1, UBE2N, SCNN1B, PRKCA, HTR4, DTD1,
DHRS11, ZNF641, UNC5D, UBE2O, TTLL11, TP53RK, NRBP1, CR1, AANAT, TACO1, RGS6, RAPGEF4, PTPRO, IL36B, IL18R1, CLXN, AVPR1A, WDR87, SYNDIG1L, SNRNP48, SIPA1L3, REM1, RASA2, PDCD5, NAA30,
KSR2, G0S2, DUSP23, DEFB124, COX8C, ZNF582, PCDHB14, PCDHAC2, NPHS2, DNAH11, ODAD2, TEX2, SPATC1L, RPIA, PTPN20, MYO1D, IL7, GOLGA7, GDA, ERO1B, DISC1, CHGB, ACSL3, ZNF22, SLC2A11,
RNF180, OXR1, IRGM, HEATR5B, GPATCH11, GFPT1, FDFT1, EDEM1, BMP2, ASIC2, ZSWIM2, ZNF248, SUSD6, SNX32, SLC6A7, SEL1L, PTPRD, PCDHGB1, PCDHGA3, PAMR1, P4HA3, NPFFR1, NKX3-1, MRPS30, LACTB,
FBXL13, C14orf39, ARMC10, SLC4A8, POLD3, NARS2, ARSG, BMAL2, TLE1, SPOCK1, RAMP2, PSMD3, PLEKHA3, NPTN, GLDN, FKBP7, FARP2, CYP19A1, CMYA5, AHR, ZNF80, STXBP5L, SLC6A11, RNF222, RAB6A,
LPCAT2, LOC107984974, FBXL7, CADM2, ANTXR1, TMOD2, SLC7A14, SLC2A13, PROS1, PDP1, MAP3K9, LYSMD2, LGR6, ITGAV, EGLN1, CFTR, AMPD3, ZNF829, ZNF568, ZNF302, USP6NL, UGT1A1, TPO, SNX30, SIMC1,
RGS7, PKP2, OR2C3, MANSC1, LY75-CD302, LY75, BLTP2, CCDC63, ZPBP2, TMEM247, PELI2, NOS1AP, LCE1A, IKZF3, HCN1, GHITM, GAGE12H, GAGE12G, GAGE12E, GAGE12D, GAGE12C, COL4A4, COL4A3, SYT1, SGTB,
SFT2D2, RPE, ROBO1, PRPF19, PROK2, PHC1, NLN, NDFIP1, MYO5C, FOXD4L5, BMP3, KRTAP17-1, KLHL11, ILKAP, GPR75-ASB3, GPR75, GJC1, EYA2, DNAJC1, UQCC6, ASNS, ACVR1C, ACTR5, ABCB1, UBXN4,
TASP1, SULT1B1, PARD3B, FBXO3, TTC9, SPAG6, SMOC1, SMNDC1, RGS8, PRODH2, PPP2R5A, PCDHB8, PCDHB7, LRRFIP2, JCAD, IQGAP2, HTR1F, FAM8A1, EMB, DHRS7, TRAPPC9, STX12, PCDHB6, NME2, CRNKL1,
COLGALT2, CFAP61, XPO7, PAQR9, MAP3K14, MAOB, LMTK2, LAMC1, CRISPLD1, CA4, BRCA1, AKR1B1, ZNF334, TRPM3, TPH1, SCN11A, PPM1E, PKIA, PET117, PCDHA9, PCDHA8, KRIT1, KCNJ2, KAT14, IMMP2L,
HAS1, FAM20A, CRYZL2P-SEC16B, COL19A1, CH25H, CD59, CBLB, BTF3, ANKIB1, AMPH, ZNF652, ZNF471, TMEM97, SGCZ, PTH2R, PRRG4, NIBAN1, MMP2, LRRC75A, GALNT3, FZD4, ENTREP2, DLD, C7orf57, ACVR1B,
TMEM215, TBC1D31, SPATA22, SPAG1, SMAD5, SH3GL2, RECK, RBL2, NOX4, LHCGR, ATOSA, FAM174B, EIF3B, EGFL6, ASPA, WWP1, TUBG2, TRIAP1, TOM1L2, SYNDIG1, SPDYA, RTKN2, RRM2, RAB2A, PRUNE2,
PCNX2, PARP15, NAA20, MXD1, MTDH, ITPRIP, GIMAP1-GIMAP5, GIMAP1, DSTYK, DRC3, DBX2, TEX10, SMURF2, SDK1, RORA, OPTN, NT5C1B-RDH14, NT5C1B, FSIP2, FGFR1, FERMT1, EIF4H, DPYSL2, CPVL, CHN2,
CELF2, B4GALNT2, ZNF12, TTPA, TRAFD1, TRAF5, TICAM2, STXBP6, STEAP1B, RYR2, RTN4, RP9, PRDX6, PEA15, PACC1, OR2S2, NUPR2, NIPAL2, MYO3A, MAP3K3, KIF18B, DNAH3, CYP27A1, CRLF3, CNPY1,
CHN1, C5orf34, BZW1, BRAP, ASTN1, ADAM32, ACAD10, VTN, VMA12, TMCC3, SYNRG, SPEF2, SNX25, SLC5A8, SARM1, POLDIP2, PDE4D, NRCAM, MCTP1, MAL2, M1AP, LRRC34, KRTAP9-1, KRTAP4-1, JAGN1,
IDH3A, HSF5, FOLH1, CTU1, CNTNAP3B, CFAP97, TMEM127, TAF4B, SPO11, SPIDR, SOX30, SBSPON, PTGIS, PRPF39, PLA2G7, PDE7A, NPDC1, LOX, LEPR, FGF20, ENTPD2, DNAJB3P, CIAO1, ANKS1B, UHMK1,
TNFSF11, SYNE2, PLSCR2, PHLDB2, NOTCH2NLA, NAPB, MKLN1, MAP2K4, INSL6, IER5, HEATR3, EEF1A1, CRYBG3, CR2, COG1, CNTN1, CLTA, CCDC186, AKR1C3, ZNF346, WDR26, UBE2V1, TOM1L1, TNFAIP1, TMEM109,
THOC3, SNX31, RIMS2, PPP2R2B, PKHD1L1, PINX1, PANK1, OSBPL6, IVNS1ABP, INTS10, IFT20, CPLX2, CMTM1, ASXL2, USP47, UBN2, RETREG1, PRPSAP2, NEK7, LNPK, CMTM7, CD55, ATP5F1E, APOB, AMFR,
ZZEF1, ZNF32, ZBED2, WIPI2, TMEM243, ST3GAL6, SRSF2, SPATA2, SLC44A1, POU6F2, POU2F1, PIK3C2B, PEBP1, PCDHA6, PCDHA5, NFASC, MFSD11, LMNA, LCE1C, KIF1B, FIGLA, CYP2A13, CYB5D2, COX10, CCNA2,
AKAP1, ABCB4, ZNF782, WDR72, TMEM266, TMEM231, TLR1, THSD7A, TBCA, STRAP, SEMA4F, PYURF, PON2, PLCL1, PIGY, PELO, OSBPL8, NBN, MTRNR2L3, MTPN, MPZL1, MEGF10, LUZP6, KIAA1755, ITGA1,
INPP5F, HERC3, GRAMD1B, FIP1L1, DIRAS2, DEUP1, DEFA3, DEFA1B, DEFA1, DACT1, CD163L1, CA3, YBX3, WASHC4, VWA3B, TSPYL5, TAS2R5, SHBG, SEZ6, PHYHIPL, PDE6D, PCM1, NAXE, METTL9, MATN3,
GPHRA, FXR2, ESRRB, ELOVL7, COPS7B, ADIPOR1, TMEM229B, SPMIP11, SCLY, PANK2, NXPH2, NARF, MCC, MAP10, KIF5C, FBXW11, CTNNA3, ANKRD36, AKTIP, ZNF749, ZNF530, ZNF384, ZER1, ZBTB18, VAT1L,
VAMP5, USP7, TOB1, TLCD5, STK32A, PYGB, PWP1, PRKG2, PIN4, PIGF, PDSS1, MTUS1, KNOP1, KIF23, ITIH5, IQCK, FAM135B, CRIPT, CRACR2A, CLTB, CCNE1, ZNF730, ZNF594, USP44, TMEM60,
TANC2, ST7, SLC30A5, SLAIN1, RIIAD1, RASSF5, PRDM2, PLAU, PHTF2, PCGF5, PCDHB16, MLYCD, KRTAP1-5, KPNA2, KHDRBS3, HTRA4, GML, GMDS, FZD2, FFAR4, FBXL2, FAM184A, CYBRD1, CFAP91, CERKL,
CELF3, ABTB2, ZNF780B, YLPM1, TMEM120B, TAF3, STK35, NDEL1, KIZ, GZF1, GLDC, ZNF134, TRABD2A, TOP2B, TDRD7, TC2N, SNX27, RHOBTB1, PLCB4, PHC2, PCDHA13, PCDHA12, KIF5A, KCNJ9, FAM234B,
ERN2, DNM3, DHRS2, DCTN2, CHMP2B, AHCYL2, ADNP, UGT1A3, SLC30A1, SLC25A37, SLC24A3, RASAL2, PCLO, PARP8, NOL8, MRPL35, LUZP2, LRFN1, LARP6, KLHL33, KCNK12, IMMT, HLF, FANCF, CENPP,
CEBPZ, ANKFY1, USP12, SYT14, SLIT3, SLC7A2, RMDN2, RHBDL3, PDHX, MEIKIN, CNIH1, CD1E, APIP, ALPL, TRIM25, TRAP1, SPACA1, RAD54B, PTPRB, PDRG1, PDGFRL, PAXBP1, P4HA2, NCOA6, MT3,
LGR4, ICE1, GADL1, FAM171A2, ELL2, DOCK10, DNER, CENPVL3, CALCR, CACNB4, C2CD4B, C14orf119, B3GALNT1, ADAR, ACIN1, AASS, ZNF365, UBE2J1, UBE2D2, TMEM263, TFDP2, TDRD12, SRGAP1, SLC27A6, RAB5B
